Burkitt's lymphoma
Homo sapiens, Enrichr library Rare Diseases GeneRIF Gene Lists

Set type: genes associated with a disease
Resource: https://www.ncbi.nlm.nih.gov/gene/about-generif

Genes (125):
CD44, TIMP1, PIM2, FASLG, NQO1, IL4, CCL19, POLM, BAX, MIR146A, CASP3, MIR150, SH2D1A, BCL2, IKZF1, MIR155, CD19, MAPK1, TNFSF13B, POU2F2, PDF, GNA13, BCL6, BMP6, MTOR,
AKT1, BIRC2, IL21, RUNX1, RB1, IGH, VPREB3, MIR155HG, BCL2A1, CD22, ALOX5, FCRL5, ZDHHC11, IFNA1, KLF4, BBC3, XIAP, FADD, BAK1, ZAP70, POU2F1, PAX5, CSNK2A1, CD40LG, IFNA2,
CD40, MCL1, SLAMF1, E2F1, MEF2B, DIABLO, MAPK8, IRF4, BCL7B, AURKB, CD79B, DLC1, IGF2BP3, UCHL1, TERT, KMT2A, NME1, EZH2, CCND1, PTGS2, MS4A1, SERPINA9, MDM2, PIM1, CASP8,
TLR9, PBK, RBL2, MTHFR, BCL2L11, AICDA, LMO2, BIRC3, PRDM1, IL10, TP53, YY1, ID3, RGS13, CD79A, RAC1, CDKN1A, RASSF1, SOX11, TRAF3, CDKN2A, RBPJ, NFKB1, CASP9, BCL2L1,
TCL1A, STAT3, ETV6, WT1, TNFRSF13C, MYD88, MIR17HG, FAS, SPI1, ID4, GCSAM, CXCR4, MIR21, TNF, ABL1, HDAC3, PIK3CA, VEGFA, HIF1A, MYC, CXCL13, DOK1, MINCR, BIRC5, BACH2
